Gene list: TNF signaling
Species: Homo sapiens
Database: Harmonizome dataset Reactome Pathways 2024
Link: https://reactome.org/PathwayBrowser/#/R-HSA-75893
Set type: pathway
Association: protein-pathway associations from curated pathways
Measurement: association by literature curation

Genes (57):
ADAM17 BAG4 BIRC2 BIRC3 CASP8 CFLAR CHUK CLIP3 CYLD FADD IKBKB IKBKE IKBKG MADD MAP3K7 MAPKAPK2 MIB2 NSMAF OPTN OTUD1 OTUD7B OTULIN RACK1 RBCK1 RIPK1
RNF31 RPS27A SHARPIN SMPD2 SMPD3 SPATA2 SPPL2A SPPL2B STUB1 TAB1 TAB2 TAB3 TAX1BP1 TBK1 TNF TNFAIP3 TNFRSF1A TRADD TRAF1 TRAF2 UBA52 UBB UBC UBE2D1 UBE2D2
UBE2D3 UBE2L3 ULK1 USP2 USP21 USP4 XIAP
